Organism: Mus musculus
Source: miEAA, GO Annotations indirect mature

microRNAs (24):
- mmu-miR-466e-3p
- mmu-miR-669m-5p
- mmu-miR-466n-5p
- mmu-miR-1187
- mmu-miR-466m-5p
- mmu-miR-466d-5p
- mmu-miR-466j
- mmu-miR-466p-5p
- mmu-miR-466h-5p
- mmu-miR-466d-3p
- mmu-miR-466e-5p
- mmu-miR-466i-5p
- mmu-miR-466l-5p
- mmu-miR-466a-5p
- mmu-miR-466n-3p
- mmu-miR-466k
- mmu-miR-297b-3p
- mmu-miR-26a-5p
- mmu-miR-669f-3p
- mmu-miR-467g
- mmu-miR-15a-5p
- mmu-miR-669m-3p
- mmu-miR-466a-3p
- mmu-miR-466q

microRNA set: prolactin secretion (GO:0070459)
